COPII-coated vesicle budding (GO:0090114)
Mus musculus, miEAA, GO Annotations indirect mature

microRNAs (1):
- mmu-miR-5110
